# immunodeficiency 31B

Organism: Danio rerio
Source: Alliance of Genome Resources disease annotations
Evidence codes: IEA electronic annotation

A primary immunodeficiency disease characterized by impaired cellular responses to interferons A, B, and G resulting increased susceptibility to mycobacteria, Salmonella, and viruses that has material basis in homozygous or compound heterozygous mutation in the STAT1 gene on chromosome 2q32.2.

Associated genes (2):
- stat1a (signal transducer and activator of transcription 1a): implicated via orthology, IEA based on STAT1 (Hsa)
- stat1b (signal transducer and activator of transcription 1b): implicated via orthology, IEA based on STAT1 (Hsa)

Identifier: DOID:0111944
Synonyms: IMD31B; IMMUNODEFICIENCY 31B, MYCOBACTERIAL AND VIRAL INFECTIONS, AUTOSOMAL RECESSIVE; predisposition to severe viral infection due to STAT1 deficiency; STAT1 deficiency, autosomal recessive; susceptibility to viral and mycobacterial infections due to STAT1 deficiency
Parent terms: is a autosomal recessive disease; is a primary immunodeficiency disease; is a Mycobacterium Infections; is a viral infectious disease
